# Liver Failure

Organism: Homo sapiens
Source: miEAA, MNDR precursor

microRNAs (137):
- hsa-mir-196a-2
- hsa-mir-514a-3
- hsa-mir-26a-2
- hsa-mir-514a-1
- hsa-mir-24-2
- hsa-mir-29b-2
- hsa-let-7f-2
- hsa-mir-320c-1
- hsa-mir-509-2
- hsa-mir-329-1
- hsa-mir-526a-1
- hsa-mir-181a-1
- hsa-mir-135a-2
- hsa-mir-1302-7
- hsa-mir-105-1
- hsa-mir-548a-2
- hsa-mir-513a-2
- hsa-mir-1285-2
- hsa-mir-135a-1
- hsa-mir-1233-2
- hsa-mir-513a-1
- hsa-mir-509-3
- hsa-mir-153-1
- hsa-mir-550a-2
- hsa-mir-941-3
- hsa-mir-663a
- hsa-mir-521-2
- hsa-mir-138-2
- hsa-mir-376a-2
- hsa-mir-512-2
- hsa-mir-1233-1
- hsa-mir-450a-1
- hsa-mir-101-2
- hsa-mir-151a
- hsa-mir-129-2
- hsa-mir-1-2
- hsa-mir-92a-1
- hsa-mir-1972-1
- hsa-mir-516b-1
- hsa-mir-103a-2
- hsa-mir-24-1
- hsa-mir-329-2
- hsa-mir-1302-5
- hsa-mir-515-1
- hsa-mir-125b-2
- hsa-mir-7-2
- hsa-mir-9-1
- hsa-mir-3130-2
- hsa-mir-512-1
- hsa-mir-1302-2
- hsa-mir-218-1
- hsa-mir-101-1
- hsa-mir-521-1
- hsa-mir-550a-1
- hsa-mir-26a-1
- hsa-mir-181b-1
- hsa-mir-320b-2
- hsa-mir-128-1
- hsa-mir-203a
- hsa-mir-3179-2
- hsa-mir-548d-2
- hsa-mir-218-2
- hsa-mir-378d-1
- hsa-mir-1-1
- hsa-mir-320d-1
- hsa-mir-1285-1
- hsa-let-7a-1
- hsa-mir-516a-1
- hsa-mir-3179-1
- hsa-mir-138-1
- hsa-mir-515-2
- hsa-mir-29b-1
- hsa-mir-199a-1
- hsa-mir-450a-2
- hsa-mir-486-1
- hsa-mir-124-1
- hsa-mir-378d-2
- hsa-mir-30c-1
- hsa-mir-19b-1
- hsa-mir-105-2
- hsa-mir-125b-1
- hsa-mir-516b-2
- hsa-mir-526a-2
- hsa-mir-19b-2
- hsa-mir-320c-2
- hsa-mir-550a-3
- hsa-mir-1302-1
- hsa-mir-320d-2
- hsa-mir-516a-2
- hsa-mir-30c-2
- hsa-let-7f-1
- hsa-mir-509-1
- hsa-mir-3179-3
- hsa-mir-9-2
- hsa-mir-518a-1
- hsa-mir-371a
- hsa-mir-7-3
- hsa-let-7a-3
- hsa-mir-550b-1
- hsa-mir-9-3
- hsa-mir-550b-2
- hsa-mir-133a-1
- hsa-mir-548d-1
- hsa-mir-1302-8
- hsa-mir-181b-2
- hsa-mir-129-1
- hsa-mir-7-1
- hsa-mir-133a-2
- hsa-let-7a-2
- hsa-mir-124-2
- hsa-mir-1184-1
- hsa-mir-519a-1
- hsa-mir-518a-2
- hsa-mir-514a-2
- hsa-mir-664a
- hsa-mir-941-4
- hsa-mir-320b-1
- hsa-mir-548a-3
- hsa-mir-941-1
- hsa-mir-519a-2
- hsa-mir-1302-3
- hsa-mir-196a-1
- hsa-mir-3130-1
- hsa-mir-128-2
- hsa-mir-451a
- hsa-mir-199a-2
- hsa-mir-153-2
- hsa-mir-548a-1
- hsa-mir-103b-2
- hsa-mir-376a-1
- hsa-mir-181a-2
- hsa-mir-1302-4
- hsa-mir-1302-6
- hsa-mir-124-3
- hsa-mir-103a-1
- hsa-mir-92a-2
- hsa-mir-103b-1
